# Abnormal urine sodium concentration

Organism: Homo sapiens
Source: Human Phenotype Ontology gene annotations

An abnormal concentration of sodium in the urine.

Genes with this phenotype in their diseases (1):
- HSD11B2 (hydroxysteroid 11-beta dehydrogenase 2): Apparent mineralocorticoid excess (ORPHA:320, frequent)

Further genes annotated to more specific terms (16):
- MC2R (melanocortin 2 receptor)
- NDUFAF6 (NADH:ubiquinone oxidoreductase complex assembly factor 6)
- CLCNKB (chloride voltage-gated channel Kb)
- MRAP (melanocortin 2 receptor accessory protein)
- NNT (nicotinamide nucleotide transhydrogenase)
- STAR (steroidogenic acute regulatory protein)
- CLCNKA (chloride voltage-gated channel Ka)
- CYP11B2 (cytochrome P450 family 11 subfamily B member 2)
- GATM (glycine amidinotransferase)
- KCNJ10 (potassium inwardly rectifying channel subfamily J member 10)
- AVPR2 (arginine vasopressin receptor 2)
- EHHADH (enoyl-CoA hydratase and 3-hydroxyacyl CoA dehydrogenase)
- CYP11A1 (cytochrome P450 family 11 subfamily A member 1)
- SLC34A1 (solute carrier family 34 member 1)
- BSND (barttin CLCNK type accessory subunit beta)
- TXNRD2 (thioredoxin reductase 2)

Identifier: HP:0012603
Synonyms: Abnormal urine Na concentration; Abnormal urine Na+ levels
Parent terms: is a Abnormal urinary electrolyte concentration
Child terms with annotated genes: Hypernatriuria (10); Renal sodium wasting (7)
